Organism: Aspergillus nidulans FGSC A4
Source: Gene Ontology annotations
Aspect: biological process
Evidence codes: IEA electronic annotation

Genes annotated directly (2):
- ANIA_08969 (lysozyme): involved in, IEA
- ANIA_06470 (lysozyme): involved in, IEA

GO term: defense response to bacterium
Reactions triggered in response to the presence of a bacterium that act to protect the cell or organism.
Identifier: GO:0042742
Synonyms: defence response to bacteria; defence response to bacterium; defense response to bacteria
Parent terms: is a defense response; is a response to bacterium
